Organism: Homo sapiens
Source: Probes & Drugs

Targets (9):
- LMNA (lamin A/C): biochemical pActivity 5.4
- IMPA1 (inositol monophosphatase 1): biochemical pActivity 4.55
- RXFP1 (relaxin family peptide receptor 1): biochemical pActivity 4.5
- HSD17B10 (hydroxysteroid 17-beta dehydrogenase 10): biochemical pActivity 5.3
- ALDH1A1 (aldehyde dehydrogenase 1 family member A1): biochemical pActivity 4.45
- NPSR1 (neuropeptide S receptor 1): biochemical pActivity 4.8
- L3MBTL1 (L3MBTL histone methyl-lysine binding protein 1): biochemical pActivity 5.25
- HPGD (15-hydroxyprostaglandin dehydrogenase): biochemical pActivity 4.55
- KDM4E (lysine demethylase 4E): biochemical pActivity 5.05

Compound: WAY-325931
